Organism: Aspergillus nidulans FGSC A4
Source: Gene Ontology annotations
Aspect: biological process
Evidence codes: IEA electronic annotation

Genes annotated directly (1):
- ANIA_05815 (aurora family serine/threonine-protein kinase): involved in, IEA

GO term: positive regulation of mitotic sister chromatid arm separation
Any process that activates or increases the frequency, rate or extent of mitotic sister chromatid arm separation.
Identifier: GO:1905824
Synonyms: up regulation of mitotic sister chromatid arm separation; up-regulation of mitotic sister chromatid arm separation; upregulation of mitotic sister chromatid arm separation
Parent terms: is a positive regulation of mitotic sister chromatid separation; is a regulation of mitotic sister chromatid arm separation
Regulates: positively regulates mitotic sister chromatid arm separation
